KLF8 (KLF transcription factor 8) (part 1 of 2)
Homo sapiens, TFLink, small- and large-scale evidence

Targets (3728):
ZNF487, HEXA, INTS12, BPIFC, NHSL3, CTH, TMEM105, ZC3H6, CERT1, ACBD5, NME1, SATB1, PCNP, PGLS, IL10RB, ITPKA, SAXO2, MRPS11, CEP68, NCBP3, POU3F1, PHF21A, FAM86B1, ADIPOR1, EED,
MRPL33, BBX, PMPCB, ADD1, EEF1E1, TBC1D12, FAM187A, MRPL41, SLC1A4, ETHE1, TRIR, SRCIN1, GCA, PPP1R14B, GOLM2, HILPDA, ABCA3, FIRRM, CENPQ, SMNDC1, B3GALT6, SCAF4, JUND, PIN4, UQCC2,
CACHD1, HELZ2, BRD10, CD2AP, HOXB9, SEC14L1, HNRNPK, ALG2, MBNL3, IGF2R, CHMP4B, PTDSS1, SLC8A2, RFC1, CAPG, LIMK2, ADAT2, KIAA0513, RAB8A, PSMC3IP, EMC1, ACO1, GAK, ACTR1A, MYCBP2,
DPH7, ZNF721, GABPA, CUX1, ASH2L, NUDT14, NKIRAS2, CEBPA, DGUOK, PEX12, BPTF, KIF14, AKT1, XKR8, C1orf159, H2BC21, CIAO3, TRIM52, PHAF1, SIPA1L1, CPT2, PLLP, ZBTB18, FKBP3, NDUFS4,
PSAP, SMS, TMEM52, SF3B5, DHX34, H2AC20, FBXW7, SNAP47, CAPN12, MORF4L1, OTUB1, UNC45A, VMP1, HDGFL2, MSRB3, RHOT1, ATN1, PLEKHM1, SLC19A1, CAMSAP1, HBS1L, ECT2, EAPP, ATAD2, NDUFB7,
SEPHS1, ZNF805, HECA, TMEM41A, ARID1B, DLGAP4, BAK1, UTP18, ST3GAL2, PNPLA6, FZD8, LRIG1, SAMD4B, C11orf91, UBE2D2, CPOX, PSCA, IMPA2, CISD3, SPRING, OSCP1, ACTMAP, BSDC1, SH3BGRL2, CIRBP,
HOXA9, POLR3D, CYP51A1, ZNF611, EHBP1, RNF150, TFPT, FRMD5, PHF20, ZNF223, E2F6, C1orf52, NDUFA12, GRSF1, RILP, DOCK7, IGF1R, DICER1, KMT2E, SCAI, ZNF230, TWF1, RPL23, PALM, CAMK2N1,
ACAP3, AKAP12, NR6A1, OSBPL1A, FAM241B, TMSB10, PON2, PFDN4, SLFN11, ANP32B, PPP1R12B, RBIS, CYLD, RNF19B, UTP14A, AGK, RAB40B, ABR, SMG9, PTPRH, NMT1, RABGGTA, MTM1, TRIOBP, CXXC4,
SOCS7, GLB1L, TDG, GFER, ST20, ANXA4, PTBP1, RTTN, GARRE1, ZBED11, PRXL2B, SALL2, CCDC24, CEP164, INTS14, PSEN2, NPLOC4, FAM177A1, ABL2, SPAG1, DBR1, METTL21A, AARS1, MRNIP, POFUT2,
SNUPN, MRPL49, ABI1, ZNF410, LRCH3, TRA2B, NCAM1, GNAS, TMEM145, MAPK9, DZIP1L, MTRFR, HYCC2, TRIM33, ANAPC4, UTP23, ZFP14, COX6B1, SEPTIN5, NFYB, NCBP1, KIF23, CDH2, CALCOCO2, BEX4,
MMACHC, GPX1, CCDC174, HUS1, RTEL1, UPP2, NRG2, SMARCA4, PNP, PARP2, ENOX2, USP45, DSE, FKBP10, OSBPL10, CDK7, FSAF1, IRF2BPL, SLC9B1, NAGK, KMT5B, ACADSB, APPL1, GFRA2, POLD1,
GPM6B, NUBP2, DAPK1, IGF2BP3, HYPK, NUP107, MYO15B, GCLM, HSPE1, APOOL, FGFR1, ACTBL2, CFAP20, DAZAP2, EP300, FAM168A, PLAT, PIP4K2C, PAXBP1, KRAS, CCDC3, PEX13, ZNF251, ZNF444, UBR5,
SSR3, DAB2IP, KDM3B, ARHGEF10, SLC68A1, MCM4, PAAT, LINGO1, MON1B, SLC25A1, EML2, NAGPA, C21orf58, PTPN4, PECR, CEP120, CTCF, ULK3, UBR2, ABCD3, INPPL1, EIF2B5, TSTD1, RUNX1, TXNDC11,
KPNA4, IMPA1, FNTA, FBXL19, C1GALT1, SLC1A5, HYI, PRKAR1B, CNPY4, HELQ, LRRC59, PDE12, AGL, RASAL3, RDX, RASGRP2, GFM2, IZUMO1, INSYN1, FEM1A, TTC19, ASPHD2, PPP1CC, DHRS11, VRK1,
CASP6, MATR3, CACNA1H, PPP1R13B, POLR3A, ZBTB7A, OGT, CASP9, NEURL2, GTF3C6, FANCG, KPTN, TSHZ2, IP6K2, FUBP1, EOLA2, RTN2, SPATA20, REXO4, WDR87, FSD1L, CRELD2, SSBP4, MIS18A, EHHADH,
HSPB6, RPL37, TMEM191C, NR4A3, TUBGCP5, PRDX3, ZNF550, SETD5, MTERF1, RCHY1, FAM174C, SMG7, TPRG1L, USP31, SPOUT1, RRP8, MSRB1, TMEM87B, VTI1B, SLC39A11, C8G, TBC1D13, NBPF12, NEK7, MANEAL,
NIFK, CELSR3, CABLES1, TMEM185B, PAMR1, ZSCAN9, URB1, SUSD3, IQUB, ACP6, HMBOX1, ATG2A, EIF2B1, MARCHF4, ZNF524, CDKN2C, FBXO34, CAPNS1, TPX2, ATPSCKMT, URI1, ATG4B, ISLR2, BRF2, DGCR2,
MSANTD2, RPS17, CENPW, GNA12, PDE5A, NUDT18, RNF34, PARP1, TRIM62, RANBP17, EEFSEC, ENC1, KIF2C, OPTN, EIF2B4, PHLDA3, UBALD1, POGZ, PPP2R5C, IFT38, TMEM141, OTUB2, WDR45, SLC17A7, STUM,
PKIB, OBSL1, MRPS24, STXBP4, PHTF2, RASGEF1A, P3H4, ANKRA2, ZDHHC21, RNF103, NOP10, POLR3G, ZC3H18, IQGAP3, TEDC1, SNAI1, STN1, EDF1, FOXJ1, PES1, KMT2C, SETDB1, RNF166, TRABD, RNASE4,
ACTR3, TMEM129, PRPF6, R3HCC1, SH3GLB2, FAM8A1, BLOC1S1, TMEM169, RAD18, BCL3, FBXO7, MTERF3, JADE1, TBC1D22A, LMAN2, CCT2, MSH3, WEE1, LYSMD4, AGTPBP1, PLAU, ASB1, LOC102724159, ZNF106, IRF2,
ATXN3, RAD52, KCNH3, COASY, AGPAT4, WDR76, STX16, EEF1AKMT4-ECE2, TFE3, SLC9A1, PPP1R14C, PSMD9, WAC, LYSMD1, MRPS35, PXMP4, UNC5B, DUSP12, TOP3B, ITPK1, PRSS16, EIF4G2, KIDINS220, BCDIN3D, MECR,
NSFL1C, CEACAM7, HPS3, SMG6, TALDO1, TXNDC15, ACBD4, RPS14, VGF, EIF2S1, SAYSD1, ARHGAP5, RNASEH1, SPIRE1, OS9, ST3GAL5, PCYT1A, FAM133B, TNRC6B, CGA, JPT2, LRRD1, ZSCAN30, STK17B, SIRT6,
BUD31, RNH1, AZIN1, IDNK, LZTFL1, DDX6, ARHGAP21, SLC22A11, PRR14L, ERMAP, PIP5KL1, FANCE, CDH1, AAK1, PAK4, NR1H2, CPSF2, PRMT3, ACBD7, DNAAF5, AOPEP, NTMT1, PPFIBP1, CCDC146, HOMER1,
FASTKD5, HAPLN1, PCBP2, UBE2H, SBK1, PSMB5, URGCP, CCNF, RPS13, SH3GL2, ASL, GRIN1, RELB, NBPF11, SPTBN1, PGBD2, ZBTB45, TPP1, RGS12, ZNF43, SLC9A7, PARP12, RAF1, JRK, POLR2M,
KSR2, PRPH, RAB22A, ARHGEF12, NEIL1, ADGRE3, ASMTL, SNX16, LTA4H, HNRNPF, MAST1, RPL22, REV1, PSMD3, TIMM9, CCT6A, IDH1, SUPT5H, ARRB1, RALGDS, CNIH3, ZNF710, CD81, THAP7, TRAFD1,
ZNF414, SMARCE1, FXYD7, HPS4, KIFC1, CARS2, GPATCH3, RPGRIP1L, TRAK2, CLIC1, BBS1, TOMM40, ZFYVE1, CA5B, PPP5D1P, DNAJC2, CCND1, C17orf58, ARGLU1, SEPTIN6, TAOK1, VARS2, ACSS2, CDC20B, SLC6A15,
SLC35E2B, FBN2, THAP6, ANKRD13B, ZNF10, MAPK14, GLUD1, ARHGEF3, SPTAN1, TICAM1, NAPB, SCN4B, LMF1, BMAL1, TRIB3, AXIN1, PHLDB1, HOXD10, BSG, RPUSD2, EMX2, PRKCI, TAF10, TEAD4, HGFAC,
KIF3B, BAIAP2L1, STEAP1, AQP6, TPRKB, HES6, MPP2, GNAL, PIGM, RPP14, ROCK2, WNT9A, CUL2, HNRNPU, HSF2, NIBAN3, HEY1, STAU1, PSKH1, NEMP1, CENPI, RPL31, DKC1, ANKMY1, ACTL6A,
BEGAIN, MGRN1, ZNF888, CREB3L4, CENPU, SMPD4, FRS3, MTUS1, C10orf143, FUNDC2, ZDHHC12, ZNF48, PTGDS, GATAD2A, IFNLR1, CFAP210, ANXA11, MBTPS2, LSM5, ROMO1, METTL18, CRIP1, C1QL4, DBP, COMMD4,
SEC61B, LSM4, L3MBTL3, ZNF570, MYL6, TAF13, PHYH, DNAJC10, SYAP1, ERAP1, ABLIM3, ANKRD24, DHPS, SAR1A, LRFN3, FZD9, MAML3, ABHD6, KLHDC10, ELK4, NOC3L, SLC25A23, TMEM179B, CDC23, CDCA3,
ATF7, CLU, USF3, PPM1H, TSSK3, MAN2A2, GVQW3, TBPL1, MST1, VPS52, ALDH1A2, MOCS2, RUFY1, KIF21A, PPP1R3E, ASCC3, TM7SF3, ARID5A, TSEN34, SRPK3, AZI2, MOCS1, MARK4, MEX3C, MGST3,
TTC16, WASHC5, ZDHHC4, SPECC1L, SIAE, FERRY3, ENTPD6, POLR3H, EEF1D, UST, DUSP5, KANSL1, ELP3, ZSCAN20, FAM193A, ANXA2, RSPO2, RBFOX2, TMEM234, EFEMP2, TYMP, PRRC2B, MRPS14, IL12A, IKZF5,
MACROD1, WDR18, HTRA2, PLBD2, UTP15, KDSR, MZT2B, RNF145, WDR82, RPL27A, TBC1D22B, ZNF880, SYNGR2, TAF6, RDM1, LIAS, TSGA10, GTPBP3, MICU1, RPS6KA5, PPM1J, TCOF1, RIC1, ISG20, POLR1E,
COX16, RPP21, WDR83, CCDC171, RTEL1-TNFRSF6B, ZNF25, FOXN3, MTARC1, CDK5RAP1, CAPN2, IDH3G, GINS1, ALDOA, SPMIP4, TMEM60, PCNT, DDX51, TFAP4, LPGAT1, DYNLT2B, KANSL3, EGLN2, POU2F1, NEBL, TYMS,
DCTN2, PDPK1, BLVRA, RBM12, GINS4, CHAF1A, NUP54, ZNF652, KCTD5, OXSR1, ATXN2L, MIA3, SPATA7, VPS51, GCLC, NECAP2, CYP2E1, RPS16, H2BC4, PNKP, PLXNB2, TAF6L, GNPAT, TECR, MED16,
NAA60, MAIP1, PACSIN2, HACD1, SREBF2, FBXL3, ZNF593, SYMPK, RPS3A, APOBEC3B, CFAP221, ANG, RBMS2, DAG1, FAM20C, GMPR2, KHNYN, TPD52, ZDHHC14, PIGU, CNDP2, PRMT5, BRD9, TNPO2, ZNF787,
CDR2, SLC39A9, TPRN, NR2C1, FAAH, TMEM120A, WTAP, VAMP3, ZNF581, DNAJC28, WDR43, BLTP2, SLC15A4, QRICH1, VPS45, MFSD11, ACTB, ARPC4-TTLL3, VASP, LMNB1, PMEL, SRSF1, NOLC1, VAMP2, USP33,
CMSS1, TUBA1C, ATXN10, PIK3R1, ZBED6, MMP11, MC1R, DMAC2, ABCA7, SEC22B, ZNF616, PDP1, PRORP, PDZD7, CRABP2, TMEM130, ARHGAP4, POLR2I, ITSN1, TSLIG3B, CDC16, CCNG2, UTP3, GATAD2B, TUT1,
KRABD3, GANC, BAP1, PRDM8, XRN1, LRRC8B, ARPC4, CIPC, VPS36, TRIP12, NR2C2, ABCB9, ABCA2, PHOSPHO2, CDCA4, CNOT8, ZBED8L, TMEM94, FBXL5, FLT3LG, ZSCAN26, PSMD1, PTDSS2, RGS3, CAPS2,
USP22, DST, MTFMT, TCF12, RHOC, PRPS2, KPNA2, SMIM30, TXN, SLC25A33, ZNF821, SRFBP1, ALKBH3, SF3A3, SRGAP3, MMUT, PAX9, SLC4A1AP, VEZT, HEBP1, LZTS2, ZNF677, TRMT2A, MTA2, GPR108,
RAP2B, CEP55, TPD52L2, PMS1, FOSL1, RNASEK, TJP3, ZNF569, SEC24B, TXNRD1, AURKAIP1, CDCA2, ZNF646, THAP10, KIRREL2, RAB3D, ECI1, CADM4, ZFAT, RPUSD4, ARHGAP28, ATP1A3, JUP, FOSL2, AKAP1,
CA13, TFCP2, SH3BP5, VMA12, MMEL1, ZNF321P, TEAD1, SNAPIN, BOD1L1, RNF157, MAP3K11, ZCCHC4, GATC, DCAF13, NUDT16L1, TIGAR, TRIM56, MBTD1, PIAS3, PIGQ, P4HA1, PARP4, DRG2, PLA2G15, PCNX2,
EBAG9, USP30, ACVR1, ZYG11A, METTL23, SLC25A35, CTDSPL2, SLC25A32, DNAJB1, TNFRSF10B, CCT5, CBX4, OSBPL8, RPRD1B, HNRNPA2B1, NR2F6, CCDC8, FOXO4, ARL6IP1, ZNF596, PSMC3, NAP1L4, EEF1E1-BLOC1S5, GALNT7, CUEDC2,
B4GALT3, SMARCC2, CLIC4, MICAL2, DPYSL4, AHCYL2, NAV2, LSG1, DAP, GABARAPL1, PCYOX1L, C6orf89, TMEM18, GLS, CEBPG, COQ3, RBM19, TBKBP1, TIPARP, SRR, HMGN4, ATP6V1H, CBLN3, NPAS3, MED14,
NUS1, METTL17, NMNAT1, SRD5A1, IFT25, EIF4A1, PTEN, DDX23, TGS1, SF3B4, RAB11FIP3, WDR45B, TK1, ZNF292, NFIC, ZNF766, ZNF577, RBM28, UBA52, CCDC122, USP40, TNIP1, ZBTB17, GOLGA7, PRDM4,
CPT1C, ATAD3A, GABARAP, ATP11B, BYSL, ASH1L, PRPF31, PRELID2, PABIR3, PSMG2, NCOA3, TCF7L1, TENM3, SLC22A15, C1orf53, CCDC71L, STMP1, BMI1, LRP6, ERH, ALG1L1P, STOX2, EXOSC6, FAM117A, CEP290,
MAX, ZSWIM8, ANKZF1, BCL9, BCL2L2, TLR5, RGS10, PTK7, PRKAB2, MELTF, OCC1, PTPRF, NAA30, LSS, IRX5, SPHK2, CASP7, SRRD, METTL15, VPS26C, MKX, NFKB2, CNIH1, RPP25L, ZNF391,
PRPF40B, SAAL1, CDC37, ZC3HAV1, ZNF229, SIX5, ZFYVE19, CNR1, EXOC2, UBE3C, MAPK1, ZNF768, LTN1, ZNF280D, ATP9B, TBC1D16, MARCHF8, LUC7L, GALNTL5, CDCA8, GPC4, INO80B-WBP1, DYNC1I2, RESF1, PICALM,
SNX15, RUVBL1, MEGF8, NDOR1, C8orf82, KIAA0040, CTTN, TGFB1I1, HEBP2, BRWD3, CDC45, AZIN2, RNF185, TSG101, CBL, NOTCH2, UBE2F, CHRNA4, ZMIZ2, ZNF160, DNAJC8, RORA, CEACAM19, DISC1, LRRK2,
RIN3, MTA1, KATNBL1, EXOC3L4, MIDN, TRMT1, KMT5C, ZNF212, ATF7-NPFF, PRDX1, FNDC11, EPHA2, HMG20B, KLF11, NCAPH2, FBXO21, PKDCC, DMAP1, DALRD3, RNF24, CCDC33, YME1L1, PPTC7, CADPS2, PIERCE1,
LEMD3, MBD2, HLX, ADO, VTA1, RPL18, EPB41L3, PEX16, CAMLG, PABPC1L, FASTK, FAM131A, MAPKAPK5, PGAP1, AGPAT2, CHMP4A, DPP9, PPIG, POLH, DNAAF3, TOR1B, B4GALT6, PGAM5, CCDC127, NSD2,
CWC25, EBF3, CENPT, PUSL1, UBTF, LRRC23, CDK4, LRWD1, PAQR4, CCDC22, SNAPC2, INVS, CALM1, HTT, PFDN6, CHMP3, ROCK1, PDF, C5AR1, FAM199X, TCF3, GPR161, NEO1, UGCG, YTHDF1,
PRKAG1, PKN2, CRY2, SNX17, MRPS6, PSORS1C1, GPRIN1, SRSF10, PATZ1, AFMID, IFTAP, TIAM1, CDK5RAP2, FTCD, PPP2R5B, ITPA, TMEM126A, ALS2, SLC38A6, BCKDK, DNAJC7, RBCK1, TLE2, USPL1, IZUMO4,
DLAT, OLIG1, ZFP36L1, EIF3G, RBBP6, UBR3, TRABD2B, STMN3, UQCC6, GAS2, CCDC25, GMNN, RPS4X, PARP6, CCDC192, ADAP2, RILPL2, DNAJC18, KDM1A, RRAS, GLOD4, F2RL1, EOGT, ARHGEF17, RBM45,
RNASEH2C, TCP11L2, IBA57, IFT57, PRKCD, AIDA, C1GALT1C1, NHP2, VPS8, SDF4, DCUN1D2, PGK1, HMG20A, CTU2, CPAP, BMP8B, HTR5A, IFT56, SLC35E3, RAB11FIP1, RALBP1, SNIP1, NPRL2, SNAP23, CSNK1E,
AJUBA, MASTL, ETV4, VOPP1, FOXRED1, GJA3, ANK1, CAMKK1, RPS7, INCA1, EYA1, SGSM3, HS3ST3A1, PRAF2, EPS8L1, ERBIN, MITF, RABEP2, CDKN2A, IRF9, HIF1A, INO80C, CABLES2, ARID1A, HIBCH,
ELF1, STK16, REXO5, SLC38A12, TRIP10, ACTR10, TMEM44, PIH1D1, AKIRIN1, APPBP2, SPSB3, MAP3K7, NMD3, CCNA2, SERINC1, TRIM2, RPS18, CLUH, ANGEL1, E2F3, TTI2, NOS3, CCNT2, CEP72, EEPD1,
BDKRB2, PRAG1, TSLP, NRBF2, LZIC, CGB7, RHPN1, SLC71A3P, TRAPPC3, DNAAF19, PTRH2, TAF4, NABP2, MFAP3L, REPS1, DCP1A, SLC19A2, SOAT1, RMDN3, CAPRIN2, ECE2, DLL3, PTPN12, DGAT2, WWTR1,
VPS16, ARL8B, FXYD5, SNX30, ATIC, TBL1X, PLEKHH1, ZNF175, TBCB, LTBP4, SPAG4, SACK1G, CBX2, ZNF549, MSH6, CHSY1, VPS26A, SURF2, SCPEP1, LGALSL, CCHCR1, PPP6R3, MARCKSL1, AIRIM, PCBP3,
HAX1, FZD1, NSA2, LAMA4, MLLT1, TTC13, ZNRF3, SNRK, MRTFA, SPTB, GBA1, INTS13, SRSF2, DENND6A, GNAI3, HIPK1, AKR1A1, GABPB1, ZNF16, MPLKIP, PPM1A, DHRS1, MRPL11, OXR1, LGMN,
ZNF667, TPK1, PPP1R37, UBE2A, UCP2, GOLGA5, TYW5, NCOA2, HERC4, PSMD6, UBE4A, TBC1D2B, XTBD1, SSC4D, TOP1MT, SPTLC1, LAPTM4A, PMEPA1, FZD2, CPNE1, STAP2, BBLN, ARMH1, LILRB3, KIF18A,
TTYH3, MYH9, PURB, PHYKPL, NR1D2, YJU2B, LY6K, ECPAS, TMEM192, ENAH, VWA8, H1-4, CTNNBIP1, CCM2, RBSN, IPO9, CFL1, NOP9, NSMF, PKP2, FAAP20, CASTOR1, SIX1, ROR1, NRDC,
UNC93B1, ZNF333, TP53BP2, SKIDA1, PRKAB1, PLK4, CACNG8, YWHAZ, RALGAPA2, ZNFX1, SPAST, TMEM165, NLGN1, BACH1, TMEM131, ZNF562, KCTD2, CUEDC1, TUBB4B, TMEM91, SEC11A, LYPD6, NDUFAF3, ANKRD1, POLM,
ZC3H12A, ATAT1, BPNT1, CCNE1, USP43, EIF2S3, WDR89, TGOLN2, CCDC97, AMN1, MEAK7, KIAA1143, PRKDC, ATAD3B, MARCHF2, MMAB, MGME1, SRPRA, MAGOHB, GNAQ, HLA-DMA, SETD4, TRIAP1, OTUD1, SLC29A2,
PLEKHG5, ORMDL3, ARHGAP10, MYLK, SPATA24, TGFB1, CITED4, TTC32, RPP38, RCC2, LRP1, TUBA1A, MAK16, CYB561D2, ZNF436, PTPRU, GTF2B, DCLK1, TRIM46, SLAIN2, PRIM2, CFAP20DC, PCLAF, BRME1, NELFB,
AP1G1, EIF4A2, COPS5, EGR3, LHFPL2, B4GALT2, MEMO1, ZNF205, BROX, RAC1, ZNF181, CHFR, PTRH1, PAWR, MMP15, PLCG1, TAFA2, OSBPL2, POU2F2, VGLL4, MFSD8, ANAPC5, RBBP9, PPP4R3A, FRS2,
TSPYL1, MIR9-1HG, FMNL3, COMMD6, GLYCTK, LARP1, SOD2, SLC11A2, PUS10, USP13, RASGEF1B, SIVA1, FBXL13, MCL1, GNG5, ZFP1, NT5C2, SNX1, USP36, H3-3A, BAIAP2, LYPLA2, SOHLH2, KCTD11, SPACA9,
EFCAB7, CHLSN, ZSCAN12, INPP5A, TXNDC12, ABCF1, PPARD, LRRC10B, FBXO48, SLC38A1, SCAND3, PDE6D, RFC2, PKNOX1, LGI4, ZNF687, ATE1, SMIM10L1, VAPA, UBL4A, UBXN6, SANBR, LAMP1, SUPT4H1, SHLD2,
TMEM259, BRD2, MRPL27, NPHS1, PABPC1, ANKRD28, RPS2, CECR2, ZSWIM7, ICAM3, VWA1, SZRD1, EPB41L4B, GNB2, TTLL7, CBX3, EGLN3, NOSIP, HDDC3, ATP6V1G2-DDX39B, WDR31, NOL4L, MAST4, DNAH11, MIB2,
CCNB2, SOX8, ADORA2A, SLC35E1, RTF2, RXYLT1, TMEM203, ZKSCAN1, SPIN1, WASHC2C, FLII, SLC6A12, IMPDH2, AVL9, SHPK, LIN9, TTC21B, STK11, TLCD3B, KATNA1, NUDT9, RAD51D, TMEM217, GRPEL1, CDKN1B,
MAP4, HECTD4, WDR11, TMEM74, ZNF816, ZNF841, VMA22, ZBTB22, CCDC28A-AS1, SCFD1, WDR26, SEC63, HDGF, MYO3A, STK38L, ZNF446, NTS, IMPACT, SHISA5, LRRC8D, PHLDA1, RPS26, S100A2, ANKRD10, XYLB,
NDC1, SNAPC5, CYP20A1, ATP6V1D, TICAM2, HDDC2, KCNQ4, HJURP, ANKRD31, ARL5B, BHLHE40, STMN1, MOB4, RAB9A, H4C1, COP1, MRPL45, GRB14, TXLNG, UBTD2, FAM222B, R3HDM2, ATG9A, MAP2K3, ASAH1,
SEC62, ZNF786, RPL29, PEBP4, EDC4, TMEM132A, NSUN2, IFFO2, GLRX5, INKA2, BCORL1, PI4KA, BMS1, ZNF92, NUCKS1, RAB6A, APTX, SPAG16, IFT46, CTIF, PC, TSC22D4, PLAG1, SPINT2, AP4M1,
SLC35D1, SSR1, CORO1A, LMBR1, SH2D5, RAB35, SNX14, ELOVL1, DDX46, YAF2, KCTD18, SIX2, GARNL3, COL6A2, EDC3, ATP5PF, HSBP1, DDI2, COL1A1, OFD1, MNMIP1, RHOQ, ALDH4A1, HOXC5, PSMF1,
STRADB, DNAJC21, EPSTI1, ANKRD40, SOCS1, NPHP3, TVP23B, ZNF839, TPST2, ETFB, CRYZL1, CHD3, PANK3, STXBP2, SOCS5, TADA3, CCDC85A, SUDS3, SMYD5, POC5, SMAD2, CLDN6, H6PD, SMAGP, CDS1
